GLI1 (GLI family zinc finger 1)
Homo sapiens, ChEA3 tissue library, colon

Content: genes co-expressed with the factor in samples of this tissue

Co-expressed genes (300):
RP1-47A17.1, RP11-356C4.6, FAM194C, UNC93B6, NAP1L1P2, RP11-45H22.1, BFSP2, SEPHS1P1, SERBP1P1, RWDD4P1, AC009963.6, RP11-357G3.1, AL022578.1, CTB-50E14.5, PCMTD1P3, RP11-10G12.2, HMGN1P38, RP11-318A15.7, FTH1P11, HNRNPA3P5, CTD-2301A4.1, RP11-302B13.5, PDCD5P1, U51561.1, SF3A3P2,
RP11-87C12.2, NPY5R, ACTG1P18, FABP5P11, FAM209A, RP11-249L21.4, RPSAP70, SHCBP1L, AC092066.6, TAGLN2P1, RPL26P30, SOWAHD, CARTPT, RP5-875O13.7, RP11-425L10.1, RYKP1, TLX2, KRT18P1, RP11-340I6.6, CD1D, RP11-512F24.1, LRRC73, HNRNPA1P12, ZNF285BP, PHF1,
GYPB, PRKD2, FBRS, RFX1, SNX18P12, SERINC4, CDKN2D, RP11-514O12.4, PPP1R26P1, VAMP2, TYK2, GRK2, MBOAT7, STARD3, RBM18, NBPF2P, RARA, CHKB-CPT1B, SEMA4D, RELB, SPDYE8, TTC21A, RXRA, LRCH4, NXF1,
ARHGEF1, IL6R, CRTC2, EML3, USF2, LY6G5B, DENND4B, AP5Z1, SLC5A10, COTL1, TNK2, SIPA1, SPPL2B, ADGRE5, CUL9, CTRL, ENO3, AL358113.1, CACNA1I, FAM193B, ATP6V0B, ANKRD13D, RP11-206L10.2, YPEL3, HLA-C,
RP3-437C15.1, CYBC1, ZDHHC18, RP11-330H6.5, RP11-54F2.1, NEDD8-MDP1, F8A2, OMP, HDAC5, RNPEPL1, NLRP1, ANKRD24, RAB24, LETM1P2, LMF2, UBXN6, TBCC, AGER, MRTFA, GS1-124K5.10, ABTB1, VSIR, KDM4B, ZNF276, ABCA7,
RNF31, MMP23B, RNF44, LLNLF-173C4.1, SLC44A2, ATG16L2, ARHGAP45, RP11-204C16.4, RP11-34P13.15, NHLRC4, PLCH2, REXO1, MIDN, IL4R, ABHD17A, NADK, CSK, ARHGAP4, TSC22D4, DENND1C, MTRNR2L5, RP11-62H7.2, SAP25, CBFA2T3, SLC9A8,
MBD6, MKNK2, CCND3, FTH1P20, HLA-B, LPAR2, RPL7AP64, FMNL1, R3HDM4, ARHGAP9, ARRDC2, OPRL1, ITGAM, FGD3, USP20, RGL2, PLEKHO2, IRF5, PNPLA2, PRR14, GALNS, TBC1D17, LY86, ATG4B, KCNAB2,
FCHO1, MYO9B, RP4-669L17.8, RP11-1223D19.2, CLCN7, CCM2, RASGRP2, ZFTRAF1, GATA3, UCP3, ACAP1, MAP2K3, PIK3CD, PLCB2, FAM120A2P, PARP10, MOB3A, RASSF1, SPACDR, VPS9D1, DHX58, ICAM3, ITGAL, OTUD5, BTN2A1,
SIDT2, XKR8, BICRA, HLA-A, AKNA, HLA-E, YJU2B, CCDC17, FAM157A, XPO6, TESK1, TMEM259, DEF6, VASP, CAMKK1, NCF1B, MICAL1, AKNAD1, FAM229A, TMEM86B, ARHGAP30, CD40LG, PHF21A, DGKZ, ST3GAL5,
BTK, PSTPIP1, CCDC88B, CSF3R, USP21, ARPC5L, RASAL3, BTN3A1, ARRB2, CYTH4, MNDA, KMT2B, VAV1, SUN2, FOLR3, MYO1F, TBC1D10C, KLF2, CXCR5, APBB1IP, LLNLF-173C4.2, ZNF467, RNF166, GPSM3, NCF1,
CAMTA2, GPR27, RIN3, TMC6, PRKCD, BCL6, SELL, MAP3K11, LINGO3, HSPA1L, RP11-1094M14.8, PACS1, PPP6R1, POU6F1, PTK2B, ARAP1, PPM1M, RAF1, HSH2D, TUBGCP6, GAPDHP68, IRF3, FBRSL1, CARMIL2, FRAT2,
DLL1, AC004985.12, RAB37, GPX1P1, AGAP2, PGGHG, ZNF319, LAPTM5, AKAP17A, LSP1, RBM38, EVL, RHOG, MAL, CDIPT, TLR5, ZYX, PDLIM2, SF1, CORO1A, MMP25, CXorf65, NCF1C, PGS1, PGAP6
